Organism: Homo sapiens
Source: Enrichr library Rare Diseases AutoRIF ARCHS4 Predictions
Set type: genes associated with a disease
Resource: https://amp.pharm.mssm.edu/geneshot/

Genes (200):
ACIN1 ADD1 ADGRL1 AFDN AFF4 AGAP1 AGO2 AKT3 ANK2 ANKRD11 ANKRD17 ARHGAP21 ARHGAP33 ARHGAP35 ARHGEF11 ARID1A ARID1B ASTN2 ATN1 ATP9B ATXN3 BAHCC1 BAZ2A BIRC6 BLOC1S6
BLTP1 BRD2 CABIN1 CELSR3 CEP170 CFLAR CHD2 CHD3 CHD6 CHD7 CIC CICP14 CLASP1 CLASP2 CLIP2 CREBBP DCHS1 DDX17 DOT1L DVL3 DYNC1H1 EHMT1 EP300 EP400 FAM168A
FAM241A FOXK1 FRK GATAD2B GRIK3 GSK3B GTF2I HCFC1 HECTD4 HERC1 HERC2 HIPK2 HNRNPU HNRNPUL1 HTT HUWE1 ILF3 INTS3 INTU KALRN KAT6A KDM2A KDM3B KDM4B KIAA1328
KIF1B KMT2A KMT2B KMT2C KMT2D LENG8 LRRC37A4P MACF1 MAP2 MAPK8IP3 MCM3AP MECP2 MED13L MEGF8 MGRN1 MICAL3 MIPOL1 MLLT6 MPRIP MSI2 MTCL2 MYCBP2 NCOR2 NFAT5 NKTR
NLGN2 NPIPA1 NR2C2 NSD1 NSD2 NUMA1 OGA PAFAH1B1 PCNX1 PHF12 PHF2 PHLDB1 PHRF1 PKD1 PKD1P1 PKD1P6 PLCG1 POGZ POLE POLR2A PRDM2 PRPF8 PRR12 PRRC2A PRRC2B
PTPRS RABGAP1 RAI1 RALGDS RBM33 REL RERE REV3L RNF169 RP11-1212A22.1 RP11-124L9.2 RP11-958N24.1 RPAP2 RPTOR SBF1 SEC16A SECISBP2L SETD1B SETD2 SF1 SFPQ SFT2D2 SGSM2 SKI SLC35E2B
SMARCC2 SMG1 SMG6 SPAG9 SPEN SPTAN1 SPTBN1 SRCAP SREBF2 SRRM2 STARD9 SUGP2 SUPT6H SYNE2 SYNGAP1 SZT2 TANC2 TAOK1 TCF20 TET3 TIGD1 TNK2 TNKS TNPO2 TNRC18
TNRC6A TRAPPC10 TRIO TRIP12 TRRAP TSC2 UBR4 UBR5 USP24 VPS13D WASH5P WDFY3 WNK1 YEATS2 YLPM1 ZBTB18 ZC3H7B ZFYVE26 ZMIZ1 ZMIZ2 ZNF445 ZNF592 ZNF609 ZNF704 ZSWIM8

Gene set: Mowat-Wilson syndrome
